Organism: Homo sapiens
Source: Harmonizome dataset GWASdb SNP-Disease Associations
Set type: disease
Association: gene-disease associations by manual GWAS curation
Measurement: genetic association by data aggregation from genome-wide association and other genetic association studies

Genes (509):
TRIM26, ITIH3, MIR137HG, HECTD4, CNNM2, ANK3, SYNE1, CACNA1C, POLR1H, NT5C2, AS3MT, CDKN2B-AS1, BICC1, PBRM1, MYO10, COL26A1, NEK4, CACNB2, TENM4, CSMD1, GLT8D1, ADAMTS16, PCLO, GNL3, SPCS1,
ITIH1, ARFGEF3, RPRD2, MUCL3, TCF4, LOC643542, CSGALNACT1, ITGA11, REV1, ENOX1, EIF5B, RERE, AOX2P, BRD2, PALS2, TXNDC9, PAPLN, ANKRD27, ATP6V1B2, GFRA1, SP4, SLC9A9, GNAI3, GRM7, DMTF1,
GMPR, RTN1, FHIT, TMEM243, TOP6BL, WDR54, PLEK2, PPP2R2B, ANKS1B, SHC4, FBXL18, PALB2, KIF21B, ZNF804A, MACROD2, LMBR1L, LINC02694, NUGGC, CCBE1, EGFLAM, MKLN1, ST3GAL1, PIEZO2, KCNIP4, IFNLR1,
SEL1L2, DMD, SEMA3A, KCNH5, ACSS3, DMRT1, COL22A1, APOO, SLC4A4, MUC22, DVL3, MAD1L1, ZZEF1, ZMIZ1, KMT2A, LINC00578, ZCCHC14, MRM2, SNORC, GALM, GRIK1, ABCB4, SLC35D4, LINC00240, NTRK3,
TVP23C, PARP15, ATXN7L2, SLC7A10, ADCY3, NEURL1, CLEC17A, PRPF3, GRIN2A, LY86, PRKCE, EDARADD, SLC25A21, AK8, HDAC4, TRPS1, RORA, FAT4, CRLF1, ETV5, LY6G6D, RYR3, TNS3, USH2A, NOL4,
ESRRG, NEBL, EXOC6, PROM1, C3orf70, DSCAM, KIAA1217, PRKAG1, CNTN5, RGS17, GDA, DDN, FSTL5, MTRF1L, MAP3K15, DLG2, ANO6, GRIP1, CNTNAP2, ANPEP, KLHL29, ZFPM2, LPP, OTUB1, SDK1,
MPO, UGT2A1, ITIH4, FRMD4A, GPHN, PTPRR, DLGAP1, PLEKHA7, SLC13A3, CYP39A1, GOPC, TMEM108, COX8A, LINC00687, SH3PXD2A, RUNX1, ZNF664-RFLNA, C8A, CHST11, MDGA1, PTPRD, STAB1, PPFIA2, PRRC2A, UGT2B4,
GRID2, ALK, ADAMTSL1, NAA40, IGSF21, FTO, CCSER1, MACROD1, CLLU1, LMAN2L, TMEM132D, C1GALT1, TTC7A, RFTN1, FRAS1, VAV1, PLB1, WWC1, LOC100505920, NAV2, WRN, MLIP, CUL5, TNFAIP8, TPO,
ADAMTS15, MAGI2, NGF, ASIC2, ERO1B, VAV3, LATS2, IRAG1, MARK2, ANKFN1, GRB14, LINC01621, RBFOX1, ZCCHC7, HTR7, LPO, NEFM, WWC2, DOCK6, JAGN1, CACNA1D, LOC283194, ZNF333, SLC6A1, RYR2,
TBXAS1, JPH2, CMYA5, ABTB3, NXPH1, NLGN4X, PDK4, MEGF11, WDFY3-AS2, RELN, PPA2, APP, SACK1F, CLIP4, FHOD1, TXNRD3, TBK1, PTK2B, APBB2, SIAE, GSTZ1, DGKH, MYH16, CYP19A1, GZMK,
GARNL3, CADPS, CDH4, REEP1, LARGE1, PTCHD1, TIAM1, TRANK1, CDC20B, CWF19L1, YIPF7, SEMA3D, GABRR3, COL24A1, GPR158, SV2B, ZC3H6, ADAM19, DCBLD1, TCTN3, GPRIN3, NKAIN2, FLJ16171, MAPK10, SYN3,
C1S, CRLS1, FBP1, ALDH18A1, PSMB9, MROH2A, TARBP1, SEMA5A, KLF7, GUCY2GP, HIVEP3, DNAH5, NLRP5, PRKG1, BABAM2, NAT1, SCD5, LRFN5, NRIP1, ACSL1, ADCY9, SNX4, RERG, SSBP3, NIBAN1,
CDH12, PDE7B, LSAMP, ABI3BP, CDO1, XDH, STX8, CLEC4M, LHFPL3, PCDHGA2, EPB41L3, EIF2B5, DAB1, PC, SMOC2, PACRG, RGS7, EEA1, LONRF1, PTPRM, RIPK2, FRMPD1, CCDC85A, PCP4, CNIH3,
CTR9, ABR, BBS4, SATB2, MBP, CELF4, SMARCD2, ARSB, LHPP, OR51B5, NFIA, SGPP2, SLC37A1, ZNF385D, BAZ1A, FLJ40288, CETP, ZKSCAN4, OSBPL11, LPCAT1, TNFSF11, PROX1-AS1, CDH13, KIF13A, HLA-DQA1,
SORCS1, ADAMTSL3, CLYBL, PURG, TCN2, GSDMC, SLFN13, DNAH17, PRSS16, PTPRT, TRIM2, GALNTL6, SHISA6, GRID1, ZNF532, BFSP2, LGSN, SYK, VPS13D, COL23A1, ITPR1, FHOD3, LAMA2, SRGAP3, ZNF282,
CDK10, NRXN3, PDSS2, LOC100506944, RHEB, SLC24A2, DHX33, BACH2, DERL2, PLCXD2, GPC6, CPT1A, LOC339862, GUCY1A2, PHF7, UBE2Z, PLCG1, ZHX3, ROBO2, FAM114A1, MCM3AP, PIEZO1, RASIP1, AFG2A, GNA14,
ZSCAN12, BCR, AGBL4, MIS12, CERS6, IZUMO1, LINC03033, FUT2, PAX6-AS1, TRHDE, FGF14, SRRM4, EPHB6, FOXN3, PDE4D, TMED7, CNTNAP5, GMEB2, NRF1, MSANTD1, DLST, PLD2, LOC100506207, MBNL2, AUTS2,
CCDC81, RAD51B, TLL2, GLIS3, TEX10, CCDC141, MARCHF1, COL14A1, STIMATE-MUSTN1, NT5DC1, KBTBD2, TFB1M, COG2, ZNF12, ZNF592, GABRG3, PDE6A, MUSTN1, HULC, CTNNA3, TUBGCP3, FRMD4B, UBR5, OSBPL10, GRIA3,
AKR1C3, DHDH, SEC11A, EFCAB6, FOXP1, PCCA, SFMBT1, CARD11, CD44, NPR3, HYCC1, SRSF11, CYP2C9, ABLIM1, SPTLC1, COLEC12, TRPC4AP, ZMYND8, CD300LB, IMMP2L, ZNF214, RXRG, CNTN3, CRYGA, USP34,
ZNF521, CPLX1, STAU2, MYO3A, CTDP1, RECQL, NTF3, SACK1E, MYH7B, CNTN4, PRKAA1, TTBK2, DEF8, PTPRO, AMPD3, NCALD, RGS22, RREB1, SLC36A1, OPRM1, TRPM3, TBC1D21, ADGRL2, NPAS3, MAML2,
AFF2, CDAN1, GATA5, TMEM138, CYB561A3, DISC1, PIP4K2A, ENPEP, CRYBG1

Gene set: major depressive disorder
An endogenous depression that is characterized by an all-encompassing low mood accompanied by low self-esteem, and by loss of interest or pleasure in normally enjoyable activities. (Human Disease Ontology, DOID_1470)
Link: http://jjwanglab.org/gwasdb/gwasdb2/gwasdb2/go_trait/DOID:1470
